# malate synthase activity

Organism: Bos taurus
Source: Gene Ontology annotations
Aspect: molecular function
Evidence codes: IEA electronic annotation

Catalysis of the reaction: acetyl-CoA + glyoxylate + H2O = (S)-malate + CoA + H+.

Genes annotated directly (1):
- CLYBL (citramalyl-CoA lyase): enables, IEA

Identifier: GO:0004474
Parent terms: is a acyltransferase activity, acyl groups converted into alkyl on transfer
